# KLF1 (KLF transcription factor 1) (part 2 of 4)

Organism: Homo sapiens
Source: TFLink, small- and large-scale evidence

Targets, continued:
LASP1NB, COPS7B, GLYCTK, TLE3, CFAP53, FYTTD1, BEGAIN, SNCB, NEMP1, TMEM209, LRRC37A3, SLC31A2, CISD3, CRLF3, COPE, RUNX3, ST3GAL6, SLC14A2, TMEM128, SMAD4, IKBKB, EIF4A1, CLEC2L, ZDHHC5, APOO,
SAR1B, HS1BP3, PDS5A, ABR, EXOC2, TCHP, S1PR1, TSPOAP1, SUMO3, HHIPL2, AP2A1, SOHLH2, MYO5C, CRK, B2M, SYCN, KCNH2, ZNF384, ZNF862, ZNF517, SNRNP25, TENT5C, MASTL, UNG, TRMT1,
CFAP20, SLC52A1, RNMT, SNX6, ZNF564, SETDB1, TMEM247, SLC38A2, GPX4, IP6K1, KREMEN1, GTPBP6, PRPF38B, MAPKAPK3, RNF214, SMIM10L2B, CD63, PMPCB, NFATC2IP, KIF22, SRI, SP5, GPR158, FGFR3, RNF139,
ATG4C, GLIS2, IFT74, TMEM221, STRN, ZFP36L1, ZNF852, RYR1, RALGAPA1, PIGF, E4F1, TRIB1, TFAM, CWC22, C1orf226, PIK3AP1, DYNLL1, TUBB2A, CERS2, FAM167A, CCM2L, APH1B, LHX4, IGFBP3, SLC38A6,
RASA2, TMEM248, CDK7, KDM2B, NT5C, RNF103, MTHFS, ZNF607, ABCG1, ALAD, SCG3, CDK5RAP3, SHC1, EHD2, FKBP15, TTC16, XTBD1, AIM2, ETNK1, NPC1, PRRC2A, SECISBP2, GAB2, KIAA0232, ZSWIM9,
DTL, SMG6, ARIH2, HUS1B, CD37, FARP2, GMPPB, SERTAD2, DSP, CPNE8, POU2F3, ZNF133, MPV17L2, ZBTB10, ZBTB33, NRXN2, HS3ST3A1, AGPAT2, LOC102724594, CALB2, CNTNAP1, SRD5A1, RPRD1A, ZNF354A, RUNX1T1,
CTDSP2, MYH10, ELF4, PGP, AOC2, MLLT3, RASL10A, FXYD7, NID1, ABCD1, CDC26, DIPK1A, CORO6, RABGEF1, GM2A, ABHD12B, MEIOC, CASTOR3P, TPST1, DCTN1, HNRNPL, CD82, SAFB, ZNF362, DSC3,
PYCR3, TTBK1, F7, SSBP3, CYP4F22, SUMF1, CTBP2, HTR3A, DUSP11, TPPP, GRIN2C, IGSF22, SLU7, RHNO1, DYNC1H1, MMEL1, ANKRD36C, PIM1, SLC10A7, FANCG, SUV39H2, ZBTB6, WARS2, RNF40, ZNF23,
DHDDS, CCDC42, RAB4A, NT5DC2, TNFRSF19, VWA8, CTXN1, RRM2B, ANXA4, CALCOCO1, ENTPD6, MTX2, FAM222B, TEC, TYW1, TERF1, ADAR, OSGIN1, TBC1D12, P4HA1, MORN1, NAP1L4, BBS7, JUND, BCL7B,
ALDH1L2, CTNNBL1, TOGARAM1, CDC37L1, SMKR1, GATAD2B, KIAA1586, PSMC2, KATNB1, LAPTM5, CD164L2, TSG101, PSD, RAP1B, RNF217, MINDY2, TSR2, IRF5, KCNN1, PIK3CD, PLSCR3, CHMP5, PROCA1, CEP20, CHST15,
SUPT3H, PIGY, SLC39A11, ILK, ATF4, EXD1, PI16, YBX1, TCP1, CHKB, DNM2, IL1R2, ACTN1, RPUSD4, LEPROT, NOSIP, BACH1, RARS1, RTKN, RUVBL2, PGM2L1, IL5RA, RAB35, ATXN2, PACC1,
ARL2, DERL3, RIN3, ADRA2A, TMEM278, SLC48A1, SNPH, ZNF24, PUM3, PLAT, SENP8, TIGD4, DBNDD2, SNX19, NSG1, KCNA6, GBA1, SUN1, MRPL13, ARL6IP1, ZNF496, SHISA7, KLHL17, RCVRN, TNRC6C,
CAPN10, PPP1R3G, UBXN7, SLC25A35, RBM20, CCNF, GDI2, DNMT3B, FGD6, DDIT4L, RPS3A, KIF4A, ARFGAP2, FECH, ALDH3A1, FAR2, IDUA, VCAN, CITED1, JOSD2, COG6, DECR2, P2RY8, IL10RB, YWHAG,
HNRNPUL2-BSCL2, DNMBP, NAA80, FRG1, LMAN1, HLTF, MYLIP, TSNARE1, DUXB, SLC16A3, NUP58, ARID3A, BCL9L, HIPK1, IQGAP1, ZNF470, PRKCSH, CTSB, TBC1D2, RFX2, UBE2J2, ARHGDIA, SEC23IP, RPP40, TSPAN32,
RPA3, BCL10, ATP6V1G1, INA, APRT, SP140L, MYORG, BTBD9, COX5B, PTGES3L, MAPK8IP1, UNK, FSIP1, ASB1, MYNN, PFKFB1, TPCN1, SLC6A15, UBXN4, FAM120AOS, NCBP2, SMARCA4, MYO1B, TMEM43, GATAD1,
SPAG9, SMPD3, BTBD10, ELMOD3, DIMT1, NOCT, MRPL16, VASN, TAS1R1, MC1R, GPLD1, DIDO1, PAM, H1-10, C1QBP, GCDH, SUPT16H, SAT1, CENPP, NAP1L5, NEK6, CHCHD7, YAE1, FKBPL, MGAT5B,
ELOVL3, MAP3K5, SCN7A, PPT2, SNRPC, TECR, LXN, RBBP5, TAOK3, NOL11, KIF5A, CCDC61, FBXW5, PDCD5, SETMAR, SKA3, AP1AR, CHCHD3, ARL8B, SAMHD1, VPS35L, NPIPB2, MED13L, MTMR4, DIAPH1,
DPEP2NB, SEPSECS, ZNF559, SEMA3B, GPR108, PPP5D1P, HYCC2, SLF2, DPH6, VPS13A, UHRF2, HLF, PARN, EEF1AKMT2, ZZEF1, OXSM, STK17B, EIF2B1, CRACD, SGO1, LMTK3, MICU2, SV2C, TVP23C, ADRA1B,
TXNL4B, RSAD1, GPRASP3, NAXE, POLR2D, MLX, EPS15, DLL3, ARHGAP28, SDF4, TMEM127, THAP10, TRIM11, TBC1D4, CA8, ACVR2B, SETBP1, ARHGEF16, FUOM, LMF2, GALR1, EIF1, ZNF329, ALDH3B1, GPRC5C,
TAP1, SYN1, MRPL39, RABEP1, PDE8A, BCL2L1, AK9, GINS2, CCDC83, RANBP6, BCLAF1, CEBPZOS, PAQR4, EPPK1, TP53I3, SYT7, BMAL2, TXNL1, B3GNT3, MRPL3, TTC4, ATG4D, TESPA1, METTL1, FGF14,
NYAP1, M6PR, TSGA10, ZNF410, TEX10, EPB41L4B, WDR5B, NCOA6, TTC28, TSEN34, SOCS7, HDDC3, ANKRD24, C2orf42, GFUS, UNC5A, SSC5D, CUL7, SEPTIN1, TOMM20L, WASHC4, PARP2, CCDC163, NES, ELMO2,
HSPA14, ZNF311, TMEM255A, SH3BP5L, WDR6, USP33, SLC16A5, PCSK6, STUM, OSBPL3, EZH1, POU3F1, FAM124A, NDUFS7, PIAS4, PROS1, GIGYF2, AFAP1L1, PHF6, SWAP70, CCND3, TRIM10, ZNF205, PTPRF, TBCD,
RPS11, CAMK2B, KDM4D, XPNPEP1, VKORC1L1, GALNT3, ANAPC16, SFT2D3, STIM1, TNNI3, SLC7A6, ABCF3, ANKRD52, LAGE3, BCOR, SPTBN1, TERF2IP, RAB30, PTPRE, MRPS10, TIAM1, PTK2, NBPF26, FBLIM1, CLCC1,
CAPN7, ZNF608, MMP28, GSPT2, FHIP1B, CAMP, GPR63, KIFC1, SRPK1, SIN3A, ANKS1B, RNF32, RAB24, ACBD3, C5orf22, HMGN4, NBPF15, CTSF, ABCB1, NT5C2, NICN1, ECD, ADAMTSL5, RPS2, EXOC6B,
SELENBP1, USP44, MTREX, SNRPF, ARHGEF6, IGF2BP2, DBF4B, GTPBP4, POC1A, TAF7, IFNGR1, FOSL1, CNOT9, JMY, CHID1, ULK1, AARSD1, TNPO3, RAD23B, GMEB1, PHYH, TAF12, TXNDC9, AIFM2, CCN3,
ASXL2, CYP2S1, FKBP10, PTPDC1, CATSPERD, PSMB9, DNAJA2, CBX6, TMEM219, EBF1, NUP214, PNPLA3, TICAM2, TNFRSF10B, HTATIP2, DHX37, WFDC2, TMEM41B, RPAP3, FBXO9, UBE2D1, ERCC1, IFNL1, NIPAL3, DZANK1,
POU2F2, TMOD4, SCNN1B, TK1, ENPP5, GUF1, NSUN3, TYROBP, CALCB, RASL11B, CCT8, ODAD2, HS3ST3B1, CCNC, S100B, OSTM1, SDF2L1, DDX50, C9orf85, BLMH, LRRC57, IL1R1, NHERF1, ANXA2R, SYNGAP1,
FAM3C, CRY1, CFAP96, MED15, TDP2, GPR156, TPD52L1, AMN1, GRIN3B, MAP2K7, C19orf81, PLEKHM3, ATP13A1, NEURL3, HECA, RASAL3, GRHPR, THAP12, CLPTM1, AURKA, RSRC2, LIPM, BIRC3, FUCA1, NMNAT1,
SPAG17, LAMP1, ARPC4-TTLL3, JUN, MTCH2, TMEM107, ANAPC5, CLDND1, ACOXL, TMEM183A, DCUN1D5, SPOCD1, ULBP1, SCNN1A, VRTN, EZR, GSTA4, PHF14, CSF2RB, PRPF8, DCDC2, TCP11L2, SRSF10, CSK, NOXA1,
SOX13, GRM4, TMEM184B, PLXNB3, SLC30A5, CARHSP1, PPP1R13L, ATMIN, TBC1D2B, BMP8A, COX6A1, ST7L, RINT1, PSMD8, ESF1, ATP13A2, PPAT, TLK2, RPA2, RPL28, ARHGAP30, CLDN9, MAP2K2, ZNF672, DENND10,
GAS2, PODNL1, ZBTB22, TANC1, CBL, CAPN5, POLR1D, SINHCAF, MRPL12, BCDIN3D, PHF5A, DNAJC8, PHOSPHO2, ATP2A2, CDC20B, PREPL, LYPLA1, UTP3, ZNF501, ANKRD36B, VPS45, PI4K2B, ZNF34, ZNF827, CHMP4B,
DHX34, CFAP54, ATP23, RPGRIP1L, ZBTB12, HMBS, STRN3, NDUFA13, GOLM1, TBL2, RASAL2, PPP6R3, NSRP1, RTKN2, NR2C1, BCL11A, VAMP2, SH3TC2, TENT4B, TYSND1, CHRNB2, NNT, ZNG1A, IGF2BP1, ENAH,
ADO, HTR5A, PON3, NAPRT, PFN4, TFDP1, MAML2, GIT1, PELP1, RASD1, COA3, PITPNA, BRMS1L, EDRF1, POLR2H, DHTKD1, KRAS, APOL1, ELK1, G3BP2, SLC25A28, TMED7, SHTN1, SGTA, BEX1,
SFXN1, KDSR, RUNX1, PRKAB1, KNSTRN, TMEM62, OGFOD3, SHISAL2B, EIF5A, MTERF3, CEP112, RIT1, HDAC7, KIAA1549, DLST, ITGA5, SH3GLB1, EEF2, STAB1, POLR2L, YTHDF2, CASP2, BEND6, USP32, ZBTB35,
THAP9, FNTA, ARAP1, TRAJ34, KANK2, CBLN3, CHRAC1, SPSB4, RIMS3, RAPGEF6, LUC7L3, UBR7, ABRACL, SETD3, ADGRG7, EIF2B2, DNASE1, PINX1, VRK1, SLC25A22, TSSK3, AP1B1, SH2B2, TRMU, RLN1,
DENND2B, ANGEL2, KRT10, TGDS, UTP6, CCNDBP1, CPN2, DHRSX, C9, SLC9A2, LBH, DELE1, CCK, ZNHIT2, UBL5, CYTL1, SCLY, ERI2, TBC1D31, TLCD4, UFC1, ACP5, BRSK2, ITPKA, XRCC6,
ALG9, MRM1, DHRS11, TMEM79, LMOD1, MAP3K7, AGGF1, SCO2, ZC3H11D, ATP6V1A, ZFHX2, TMCO1, RAB3B, GPR137C, EXOC3, B4GALT5, CD72, CSTF2, TRAFD1, TFDP2, PAIP2B, MDH2, KLF13, IHH, HPSE,
TP53BP1, WDR47, ZNF497, SLC9B1, PGAP2, NEK9, LDLR, IQCE, ZFX, CCDC74A, KIF5B, TTLL1, SPAG8, FRMD3, ADAM11, RAPGEFL1, APP, AP1G2, EFNB2, WDFY3, NELFB, RPL11, ANKRD11, SLC7A6OS, MAMDC4,
GRPR, ATG13, MCAT, HSPA6, C2CD4C, RPL38, ERLEC1, SNAI3, DNAAF3, ZBTB1, ZBTB5, HTRA3, MIDN, AMD1, CARD10, EME2, LRRC73, ZNF449, ANAPC11, RAB28, KRABD3, MATN2, AIF1L, SLC26A5, TMEM231,
NLRP1, LRBA, ZNF566, MFSD11, CYP27B1, FBXO33, ARID3B, STX6, DBI, TM7SF3, NME7, MROH6, FOSB, CENPS-CORT, RENBP, SPHK1, CREB1, MARK1, HECW1, PRLHR, ASAP3, DLX4, SMIM1, C11orf71, CNR1,
ALDH1A3, ATF5, CSDE1, TMEM117, INSRR, PSME1, RASGEF1B, MBTD1, CCT4, NDUFC1, RAMAC, ADSL, RABGGTA, LRRCC1, CCDC57, DHFR2, TMEM68, REPS1, OSGEP, TBX10, CLDND2, APTX, ZNF526, CD276, PIN4,
DNAJC6, HACD2, ACTR1B, MAPK9, PRICKLE3, L2HGDH, TEAD4, PKIA, WDR86, SEMA3F, GLE1, LMF1, PRDM8, GGA3, RPL27, ITGA2B, NINJ2, KAT2A, ABCA5, PNPLA8, UFL1, KPNA3, FBXL19, GUCD1, NAA50,
TBCB, KPTN, POLI, CYP1B1, HGH1, BMP8B, PARP9, DOK7, SESN3, MEF2D, HIVEP1, GNL1, KLHL5, TRIM46, RBBP7, TOP3A, RASGRP4, GLT8D2, PCBP2, PIP4P1, GAS2L3, ZNF175, COX8A, SLC25A1, PAK1IP1,
CCDC51, NFKBIA, NKX2-1, KMT2E, SH3RF3, SYT17, ZNF451, USP14, PSMC5, FAM228B, AXL, TAFA3, F3, PIP4P2, ZBTB20, ARPC2, TEX9, MRPL27, NCSTN, YJU2, SNF8, KAT5, HOXA4, IDH3G, PPIL2,
RPP14, NECTIN3, ADAM17, TPP2, SLC6A8, DNAJC14, ZCCHC8, DGAT1, SIRT6, SMS, MAPK12, PTRH2, BRAP, SRP72, ANKRD60, HSPE1-MOB4, ATR, C5AR1, CSNK2B, KCNJ10, PRPSAP1, RMI1, ABHD17B, RNF207, PRDX2,
IFT81, NAT10, BRPF1, HELB, IGSF21, GMNN, CCT2, PDCD1, SLC12A6, PIK3R1, ZNF441, TRIM47, GREP1, PADI2, FAM120B, ADAM23, USP31, TEAD3, MFSD8, RAB11FIP1, RFC1, CERCAM, ARMC7, HDHD5, TECPR1,
UPP1, WDR20, EML4, PADI4, DDX6, ELP5, ABCA2, PCDH1, ERCC6L2, GABBR1, FGGY, PNN, SOX7, NDUFA11, GAST, C10orf143, SHLD3, ESPL1, ZNF579, ARID1A, REEP4, RHOD, ZNF181, TMEM64, TSTD1,
CEP250, CCDC87, ZNF33A, PNCK, ZNF146, NPHS1, HBA1, HINFP, ZNF75D, LSS, GPR78, MSC, ZNF544, INTS5, THAP7, UBE2D2, RELN, CUL5, NUP188, ZBTB4, SPC24, POU6F1, GOLM2, ATPAF1, MMS19,
SH2D7, RASSF10, CRTC1, PRPF38A, PYCR2, CPT1A, LYSMD2, RPL13A, CFAP210, MSL1, STT3B, KTI12, KCTD20, RAB32, ARL15, POGK, GIPC2, TRIM7, PARP12, CFAP184, ITGAM, NUFIP1, BAD, COX10, FASTK,
CCDC50, BICRA, ZNF300, ACP2, THAP5, CYP4F12, TDRD7, SRSF4, WWC3, COQ4, DRAP1, TVP23B, ZMAT5, STRA6, PIGC, AGFG1, TMCO4, ANXA3, MEX3B, NIPA1, RBM34, USP16, BBS12, SERBP1, TMX3,
USP45, C17orf75, MORC4, TFRC, EFL1, SLC39A1, ZFYVE21, CLUH, HBS1L, WRNIP1, RASA3, UROD, DNAJC17, C3orf18, FSD1, ZNF438, PGLS, PEX3, EBF2, DGKG, H4C1, RCHY1, IL17RB, CCDC177, THNSL1,
ADAMTS3, EXOC1, PSME4, SNRPE, POFUT4, AKTIP, DDX1, GSX1, TSLIG2, ADHFE1, PTPRN, CAVIN3, AGPAT3, WNT1, MTF2, SFMBT2, FUZ, SLC35H1, SRSF2, DCLRE1B, GPD1, GPR148, NTN3, CCDC28B, NQO1,
RBFA, RHEB, PFDN6, SCAF11, CISD1, PHF24, SMU1, RPIA, LIN52, RAB33A, AGPAT1, ZC3H4, SCAF1, DBT, TSR1, ZNF766, ADIPOR1, MANEA, KDM8, SLC35F3, DCAF11, NCAPD3, PTGIR, MTCL1, ITM2B,
B9D2, DNMT3L, OSBPL10, PLD5, CYP51A1, SMIM5, SPIN4, TMEM200A, SPAG6, KMT2B, STMN1, PSME3IP1, SIVA1, ALAS2, RAB27A, PRPF31, TRAJ7, CILP2, CRACR2B, ZC2HC1C, SDHB, CHGB, MOB3A, TMEM41A, CST7,
ATP11A, LMBRD2, RTN4, UACA, ISG15, TALDO1, BZW1, ATP13A3, COQ10A, DLG2, MYL5, CCDC88B, DISC1, C10orf67, ADRA2B, ZNF655, COL23A1, CXorf65, GABARAP, REST, ANKRD34B, EMC1, PLCD3, ABTB2, NEDD8-MDP1,
ATP13A4, PRPF3, DNAJC3, COMMD10, MTG2, ZCWPW2, RPL8, EEF1AKMT4, JAK2, EP400P1, OTUD4, TAPT1, POC5, WDR36, CAPNS1, PEBP4, ZNF180, RAB3GAP2, ANGPTL2, LRP12, ZNF442, SLC75A1, PPP1R3B, TRPV3, PUM1,
SEC61A1, EAPP, PRORP, KNTC1, ANP32B, BOLA3, C2CD2L, TNIP2, WDR73, ABCB6, TNIP1, CYS1, NDUFB6, ZNF510, NHSL1, DOT1L, NBPF9, DDX11, BCL6B, HERPUD1, PABPC1, COASY, ACO2, SLX4, EFCAB7,
SLA, TAF3, NDEL1, GMCL1, PUS7L, MTFP1, PDGFA, NAA35, FAM50B, RIOX1, SH3RF1, TC2N, KDM4C, TEAD1, EBF4, MC3R, TRPM6, ELL2, PARP11, FOXI1, ABRAXAS1, IK, TRAPPC4, TYW1B, NCBP2L,
LRIF1, SUMO2, CETN2, C6orf89, KRABD4, SOCS4, LSM11, SPRING, EGFL7, TCFL5, ARL5A, KIF15, ZBTB7B, SPTLC2, NOTCH2, RAB4B, MAPK4, LETM1, TMTC2, ACAP3, SLC52A2, DNAH10, KARS1, TRAF1, FARSA,
TNPO1, TBC1D7, PNMA1, MRI1, RECQL4, CEP85L, ARMCX1, TTC27, CARM1, RBMX, GOT1, COMMD3, TMEM131, SSX2IP, ARHGEF25, HPS3, REV1, LARS2, PKD1, IGLV1-47, BHLHE40, DHFR, PALM, HAUS3, SUMO1,
DMAC2L, ACAA2, HNRNPA2B1, E2F3, LRRC49, TNS3, CCDC150, PNP, CFAP410, FOXRED2, MICALL2, SBNO1, RPL18A, ABCE1, TRAPPC1, WT1, SYNGR2, PBK, SLC12A2, ALAS1, RALGDS, FOLR3, BRD2, OPTN, ZNF548,
PRKCI, RBP5, FHL2, IRAK1, RAB39A, PSMD5, KCNAB3, F2RL3, SCLT1, UBA52, CHRNA4, C1QL4, TTYH1, HBEGF, PFN3, HSPG2, TMEM120A, CHCHD5, RIC8B, ZDHHC21, AVPR1A, TMEM25, SSR1, BAP1, COA1,
CLIC3, DPH1, GHR, SFR1, GGNBP2, LTC4S, HDGFL3, MRPS23, PPRC1, DGUOK, NPW, MAPKAPK2, MAGED2, PRKRA, ERP29, FXYD4, LGI4, SIPA1, RPP25L, ANO6, SLC25A34, KLHL9, SMAP2, GPR153, ISG20,
TPMT, ZNF217, MSRB2, MXRA8, ZNF813, MSL3, SPPL2C, SLC19A1, DAP3, SP8, IL11, PTPRM, SLC12A4, NAGK, STYXL1, KMT5B, OSBPL8, CCDC85C, THEM5, PAQR8, MPND, ERN1, ABHD12, ID3, KATNAL1,
RNF227, AARS2, DRAM2, KIF23, SLC37A1, TLR4, ZNF367, ALKBH1, NDUFS8, VSTM2B, PLXND1, ACVRL1, FSCN1, GMPS, TASOR2, DGAT2, GTPBP2, SIAH1, PEX39, TP53RK, MED10, MIER1, CYC1, GORASP2, TMEM223,
OSBPL1A, ABHD16A, SPATA7, PCGF1, ADAP2, C18orf32, GRB7, TMEM9B, FAM124B, FASN, KCNK10, SLIRP, TRIM59, HDAC3, EIF4B, ANXA5, DPP3, TSR3, PLIN2, CDC42, PAPLN, TRADD, F5, HMOX1, IRX4,
NCOA4, SH3GL3, ATXN1L, TRIOBP, CENPBD1P, DCAF1, B4GALT2, TMEM266, ATP1B1, DNAAF1, EHHADH, G0S2, ZNF79, MTMR9, CORO7-PAM16, CCNT2, NBN, VTI1A, VPS13C, YEATS4, RBL1, IGKV6D-41, CS, KDELR1, CD302,
TMEM263, FEM1C, MRPS11, PRRG2, PCCB, PET117, ATP6V0A1, SERINC3, LRRC4, GCA, AKAP1, CRYGD, BRINP1, CRIP2, IRF2BP2, CRIP1, RPS6KA1, LYRM9, GATA1, FDPS, SDAD1, GNG4, H2AC4, MIS12, MORN3,
SIRT5, MRPL21, DEPDC1, PSEN1, KLHL22, TEPSIN, UBTF, MISP, SCAP, ZNF235, ZBTB14, HNRNPD, IKZF5, RUNDC3B, SYPL1, MIEF2, RHOC, RPL36, TYRO3, USP34, C19orf47, GRIFIN, SNAI2, SMIM10L2A, TXLNG,
DGLUCY, BEST2, RNF31, UBE2L3, FAM193A, CANX, SYMPK, OLIG2, TIMM17A, ZNF611, ANKLE2, MICAL2, PPM1F, EIF4G1, ZNF266, SRSF9, RABL3, ZFC3H1, KRT80, GLIPR1L2, PAIP2, NPR2, NKAP, FBXO45, IFI16,
ZFP90, UPF3A, SCFD1, RPS17, SNCAIP, RBMXL1, B4GALT3, FUNDC2, SLMAP, C1orf174, BORCS8, SNRK, UQCC1, LAS1L, FRMD6, MAP4, CCDC88C, CDH16, SLC46A1, SPEF2, CPT2, KCNN4, TOMM5, RPL37, EPRS1,
MAPK14, BSDC1, OTULINL, PCBP1, ACSF2, TJP1, CCDC169, PAPOLG, RICTOR, NFIB, DHRS7, EPHA10, CFAP61, DYNC2I2, USP49, HBB, ELF1, SPEN, GATA4, MLF1, TRIP6, PTPN2, RPS26, GOLGB1, CLDN6,
SDHC, SCAMP3, OPA1, LMNB2, TREX1, YIF1A, GGT7, ZNF773, TCTN3, RBKS, SYNE2, MDK, KCNB1, CBX5, RBBP9, ASL, METTL15, GPANK1, SLFN12, CABP5, DNAJB11, C3, NAPB, IQGAP3, GDE1,
MYO15B, SMIM20, DCTN6, ISM1, PPT1, GSTK1, MXRA7, VTI1B, CFAP57, RNASEK, SMPDL3B, LAMTOR3, NDUFB5, NICOL1, PER3, PPP1R14A, ZNF207, MYCBPAP, ATP5IF1, HDGF, CITED2, SAMD13, SELENOP, CSGALNACT2, DLD,
FAM219A, MMAB, LY6G6E, MICU1, CLCN5, PRKAA1, NXT1, TIMM9, KCNQ4, SYT14, ZW10, RABL6, INSM2, BLOC1S6, UMODL1, SRRM3, FUBP1, ITGB5, OBSCN-AS1, SEPTIN9, TTC32, ATP1B2, HRAS, ABCB9, MIEF1,
UQCRC1, PES1, CLK3, YWHAZ, TNNI3K, SLC45A4, IL12A, BRF2, ZFTRAF1, TMC7, NEFH, RARG, SETD5, CLBA1, DEK, UQCC5, AMACR, AZU1, GNPNAT1, VPS8, ZC3H11A, IDH2, FOXP1, TKFC, MRTFA,
DESI1, NANS, RCOR2, FAM111B, C2orf92, ZDHHC2, PKMYT1, OGFOD2, TPBGL, TGFBR3L, PAICS, ZNF404, CHMP2B, AMPD3, ACTL6B, CDK5RAP2, ZNF234, STX12, SCN4A, GLCE, PDK3, EGR3, NANP, RPS21, TSPAN17,
REXO1, PAN3, COMMD5, FAM53C, ZNF571, CHTF18, HIBADH, FANCA, PTCH2, APOD, RNF112, DERA, TSPAN8, PPP1R14B, DDHD2, EXD2, PLCG1, RPS23, CAP1, ABCC5, RPL21, PLEKHF1, GOPC, TLCD4-RWDD3, ARL6IP4,
RBM4B, EXOC5, RPS27A, RANBP10, GNA12, SLC25A51, SMUG1, TBL1X, CXXC5, CLN6, MBNL3, ULBP2, DCP1B, SLN, GDPGP1, ABHD4, NDUFS6, MRPS34, NDUFA10, CACNG8, ZNF10, ULBP3, FANCC, CNBP, MBOAT2,
ZFP30, PRIMPOL, TPX2, USP43, HSPA2, CCDC86, VIPR2, ACSBG2, ATP6V1E2, FAM135A, ATP8B2, RPAP2, PTBP1, MED16, STX2, JMJD4, BMS1, COQ7, HNRNPK, PIK3R4, C19orf48P, KASH5, ARMCX2, STARD6, CARD19,
FMN1, MECR, CCDC138, RAB42, ITPR1, VSIR, KBTBD7, BICRAL, SHISA5, TRMT5, ZNF488, MOGAT3, AK2, YTHDF3, VDAC3, GGN, CYP20A1, ACKR2, RNF223, PRICKLE1, STK17A, SAMD5, APBA3, YTHDC1, CCDC71,
PLEKHJ1, ELMOD2, ZSWIM8, PNPT1, MBTPS2, ZNF71, KCNAB2, C19orf73, FLT3, ASPH, ID1, STX1B, PPIC, KIF11, ECI1, RPL6, SLC22A4, GFRA2, TINF2, TGFB1I1, RRP1B, ATOX1, PER1, MSI1, AP1S3,
GSK3B, ID2, SOST, IPMK, TMEM205, CLU, TMCC2, CCN5, LEPROTL1, ENPP2, C2orf72, LASP1, RORA, MARCHF8, IL5, ZNF816, RPL3, PPP2R2A, SGPP1, ZBTB43, DSTYK, SLC12A7, PDCD7, PGM1, MAP7D1,
SUFU, CPSF7, DOHH, CCDC148, FBL, CCNJL, ATP6V0B, AK8, GUCY2D, SRP14, TATDN3, HACD1, CAMKMT, CNTROB, SMIM24, PTPN21, SPI1, FBXO3, ITGA1, CNPPD1, ATP6V1G2-DDX39B, HES4, ATP6V0A2, EIF4A2, BTBD19,
DNAAF8, MAN1B1, MYLK4, TRAJ56, RRP7A, RTN4R, FLOT2, ANKRD13C, PDF, CHMP3, PRC1, SLC22A31, FXYD6, HSD17B6, ACSL3, CCDC22, LAMTOR1, NUDT15, CFD, NCOA2, SND1, GADD45A, ACBD4, CSF3, EIPR1,
IFT122, EPS8, LAMA3, CLPP, TMEM217, MINPP1, OGA, XPOT, RPL26L1, RPS13, MAVS, ATAD2, MTFR1L, ZNF121, BPNT2, KIDINS220, C11orf24, UBE2N, NDUFAF1, SDCBP2, DPP8, MATN1, CCNB1IP1, TBC1D9, CAND2,
STAU2, QRICH1, KIRREL2, SEPTIN12, STMP1, POLR1E, CCZ1B, PCNX3, BATF3, TMEM50A, MRTO4, KPNA6, SMDT1, ACTR3, ARHGEF3, CASP9, MINK1, RPAP1, GIGYF1, ZNF845, TBC1D10A, FLNB, TRPC4, KNDC1, DKKL1,
DHRS7B, MLEC, KCTD5, CLEC2D, HAS3, EMB, BRCC3, CCDC121, DHODH, IL17REL, AFF4, RAPH1, BEX4, ZNF688, IMMT, RSPH1, CTC1, DSN1, SYNRG, TES, ZNF487, TAGLN2, RARRES1, PAFAH1B3, GAR1,
ENTPD5, CTTN, CCDC152, MYBL1, WNT10A, MPHOSPH9, HOXB3, AKR7A2, RTEL1, UBE3B, DLL4, RUFY1, MLXIP, IL40, SNX3, TIMP3, ULK2, UPK3BL1, ANKRD44, SUPT4H1, SMC2, TAPBP, CCDC92, CREBZF, TAF4B,
AKAP12, TSPAN9, LRP11, NKAIN4, GPR37, ARFGAP1, TCEA2, SEH1L, ZNF446, APOE, FAAH, RPL36A, ZNF783, ZNF786, SYNJ2, GTF2I, ENO1, CIPC, VPS52, WTIP, TRAK1, NECTIN4, TRAPPC10, STIM2, GCH1,
AGL, PLA2G15, COL20A1, NUTF2, POLR3D, ERI3, DCAF7, STK32C, MSMO1, GNL3L, ARC, PFKFB3, ZNF668, ZNF460, TSPAN15, DYSF, SPAST, MAP3K11, DPP9, ZCCHC14, GARRE1, CDC42BPA, KIN, ANKRD54, LDHA,
CPNE2, USP36, THG1L, ANKFY1, SLC22A11, XKR4, TRAPPC3, RBBP8NL, PEMT, ARL8A, KCNE1, RMDN3, GPHA2, PTPN1, RPL23, TBC1D20, DNAJC13, PDK4, MVK, MON2, WDCP, CEP57L1, ZNF557, RNF125, CCDC28A,
PHACTR3, IFT57, NSUN6, TENT5A, PTPN12, LYRM7, E2F6, TMEM243, DBF4, TP53, TMEM50B, RUFY2, SPINT1, NIPSNAP3A, RBBP8, KLF11, UCP2, ZNF653, SUPT7L, UBE2D4, RASGRP2, SCGB2B2, SERPINH1, TCP11L1, NDUFA2,
C19orf12, APIP, HLA-C, ZBED8L, RPL12, ATG3, RAP1GAP2, GABARAPL1, NDUFB4, IRX3, ATP11C, PXYLP1, CAMSAP2, ARHGAP26, ATP5MC1, NEDD8, FGF2, PSMB4, INTS12, TBX18, STAU1, TMEM9, PPIP5K2, FAU, ERBB3,
RBX1, DNAJC7, S100A11, BRCA2, SPAG7, HAUS7, FLYWCH2, GTF2H5, ANKRD33, SLC67A1, RPS10-NUDT3, UBQLN4, MBLAC2, P4HB, LEF1, PITPNC1, ATP5F1C, ZNF239, GEMIN4, BYSL, ZNF836, FCGR2A, MKRN2, MRPL53, PTPMT1,
TANK, SEMA6A, B3GNT2, PYURF, SOWAHA, PSMA2, IDS, TMEM39B, MERTK, ACAD8, DHX30, HYLS1, ZNF14, LYPLAL1, BTF3L4, MKI67, FOXM1, NLRP12, CSNK1G2, RIPK1, PACSIN3, RGCC, MRPS22, C2orf15, ZBED6,
PIGG, USP19, CDKL3, MRPL28, CDIPT, SARAF, MACF1, RNF121, CSTPP1, STAG1, PPP1R15A, ACTB, SIRT3, CARS1, CDK2, ILKAP, MET, BFSP1, SNX29, SPCS1, LAMA5, SCAPER, RAB11A, DST, SMPD1,
PRPS2, GCFC2, LAMP2, CARMIL2, UBE2M, TBC1D15, ACY1, NRL, CACNG6, TVP23A, RBM15, ZNF280D, BCAS4, MLLT6, MT-ND6, EIF2B3, TACC1, ADRA1D, CCDC90B, RAB21, ZNF141, C11orf21, PDZD4, SLC35C1, DICER1,
MTFR2, PSMB3, CRABP2, SMAGP, NUB1, PLK4, RAD1, CHIC2, TOX4, LIMD1, MEF2A, SLC1A5, ERCC5, PSD4, LMBRD1, ADAM8, MTCP1, TRIM13, ABL2, C18orf21, IL17RA, PRDM1, TAF13, TMTC4, ADAM22,
SIRT2, UBXN8, HIGD1A, GOLPH3, GALK2, RXFP4, PRAF2, GALNT10, CDHR2, CA1, UBALD1, CNN1, FAM216A, TOP6BL, POMP, SYT5, SCUBE2, BRIP1, MOSPD2, TBXA2R, RFX7, MRPL52, PTGER2, CENPC, S100P,
ZNF304, PHF12, LPIN2, FOXP2, HIPK3, PAF1, TRAV8-1, BKGD, PEBP1, IFI27L1, SPG21, ZNF687, INO80E, TSLIG1, ICE1, MED22, LPCAT3, RD3L, ATP2A1, SYNGR4, C3orf86P, NEUROG1, AKIRIN1, IRF3, SIGLEC6,
PMM2, XBP1, POLR2K, RCN2, GDAP1, CYP39A1, H6PD, REPIN1, LMCD1, TMEM98, ELAC1, TMEM138, CSNK2A1, ARMH3, EXD3, RIMKLA, ISCU, CRYZL1, PEF1, FBXO4, PLCB4, TRAPPC2, SUGP2, CARS2, NEU3,
PGGHG, TATDN1, SLC2A8, SKA1, NFIX, MYMX, DYNC1LI1, CYB561D2, H3-3A, SH3KBP1, WSCD2, PRRT1, UBC, ZNF280B, ZBTB37, CD36, PHF13, CHMP1B, FUCA2, ALDH16A1, ZNF500, ADIPOR2, CLPSL2, BOD1L1, POLN,
SNAPC3, CAPRIN2, STX16, C16orf86, RPS4X, NSMCE1, MAML1, ARPC3, PHYKPL, SLC38A9, SMYD4, PIGH, BIRC6, RNF151, PACS1, TMEM150A, SETD7, CLPB, MAD2L1BP, GTF2A2, DNASE1L2, INTS2, GINS1, ARFGAP3, H3C1,
MST1, CUL3, ARFIP1, CDK10, ASCC1, NR2C2, KLF1, TBCCD1, IRS2, ABHD3, PLCXD2, HPS5, WBP2, SCARB2, LRP10, HARBI1, FASTKD3, BIRC2, TMPO, MAP4K1, BCL7C, DDX18, COPS8, ITGB7, ADH5,
LATS1, OSMR, BICD1, GPM6B, SMIM10L1, DYNLRB2, RAC2, C1orf232, TSEN2, SAT2, SYNE1, TMCC1, CATSPERG, AFTPH, ZNF598, PEAK1, SPR, MYL6, RNF24, POGLUT2, CCDC12, NOL7, NDRG3, TARDBP, ZFYVE9,
VAPB, VGF, IQCC, GTPBP1, MITD1, DTWD1, IFIT1B, DNAJB2, FBXL17, HTT, COMMD4, RYK, ZNF385A, MGAT3, CDC42EP1, CREBRF, XPO1, GFPT1, TSEN54, DSE, ZNF232, CALB1, SERTAD3, MTF1, DNAAF5,
SNX22, RBSN, SLC71A1, LMTK1, DDX54, COX4I1, STX1A, MAP3K21, TPP1, ZNF174, SLC25A37, RPL7, POLR3H, PCBD1, ZCCHC4, ACP6, KCTD15, MT2A, ECSIT, PLEKHA6, CERS5, RAVER1, RHOT1, LRRC40, ANKRD23,
MCEMP1, APBB3, RAP2A, NOAZFP, TEX264, GRK1, SYTL4, GNAL, TMED5, MAN2B2, PQBP1, BEND3, RALA, CDIP1, ZNF516, CAMK4, SPN, NDUFAF2, ANKRD49, ENDOG, ZFP36, PXMP2, RCOR3, LYPD6B, ATP5MJ,
SPECC1, CHMP4C, SACM1L, PNMA8C, ATF7-NPFF, HSDL1, TSPAN31, APBA1, ZSCAN20, FBLN5, SRXN1, NSUN4, SPATA20, RFX3, MAGEA8, C1GALT1, NUCB1, HNRNPDL, RAP2B, PSMB1, GSPT1, ELOA, NME3, PPP1R3F, HOXD8,
TPR, COL4A3, JPT2, RBM15B, RHAG, SNX16, CCDC124, TRIM25, SLC35E2A, GATA3, PCM1, RNASEK-C17orf49, MAP1A, EOGT, TMED4, UBE2L5, TMEM158, CCDC74B, FIBP, CNPY4, ANP32E, MAP2K4, SMARCD3, DUSP1, MSLNL,
DNAH6, NEURL1, DIS3, CHAF1B, ZNF428, ST8SIA2, ARHGAP32, SLC35B3, PIK3C3, GPAM, STARD7, PRKACA, ANKRD18B, SGK3, ANKRD40, SLC49A3, NMUR1, CELSR3, GP1BB, PRCC, USP12, TUSC2, AKR1B1, SMIM10, OSTF1,
PRXL2C, PPM1G, CCDC102A, HSF2BP, SALL1, FKBP14, UBAP2, MIGA2, TIPE2, SLC25A26, KIF9, RPS12, OGFOD1, PTPN22, IFT20, C1orf122, ALDH6A1, GORASP1, KRT18, COG1, CALCR, GCAT, MED14, CRCP, EPS8L2,
XPO6, HAUS5, MTMR14, TMEM186, DHX8, GPX1, NUDT1, CDC42SE1, MYO9B, FMNL3, CCDC3, KPNA1, TRABD2B, CEMIP2, C6orf120, TMEM45A, AASS, MRPL51, EIF3M, TNFAIP8, GAS2L1, TULP3, GNPDA1, EXOSC5, STARD10
